Gene set: MP_ABNORMAL_LONG_BONE_EPIPHYSIS_MORPHOLOGY
Species: Mus musculus
Database: MSigDB 2026.2.Mm, Mammalian Phenotype Ontology
Description: any structural anomaly of the rounded end of a long bone
Exact source: MP:0000131

Members (27):
Cst5, Tnfrsf11b, Hapln1, Hells, Kl, Trip11, Nlrp3, Ncdn, Cav1, Sumf1, Cdkn1c, Bgn, Fgf23, Slc37a4, Slc39a13, Hspg2, Slc26a2, Slc30a5, Cyp27b1, Col2a1, Fos, Slc10a7, Gdf5, Fgfr2, Fosl2,
Runx2, Acp5
